Organism: Homo sapiens
Source: Enrichr library GeDiPNet 2023
Set type: genes associated with a disease
Resource: http://gedipnet.bicnirrh.res.in/

Genes (1531):
ALDH6A1, B4GALT7, CAPN3, ITGA2, CDH23, WDR45, TCF4, OTX2, DHCR7, BRAF, CDK8, EDN1, UCP2, PLG, MFF, SLC25A15, PEPD, NPHP3, CC2D2A, POMK, PYCR2, SLC33A1, PRR12, DOCK7, LARGE1,
PHC1, WDR4, BCAP31, TSFM, SMO, PRDM16, OSGEP, PURA, GABRA1, SMC3, TIMM50, LARS1, YWHAE, PRPS1, PANK2, SZT2, PIK3R2, CCDST, EMC1, SEC24D, PIGU, OPHN1, MLLT1, ISCA1, HAAO,
PC, PIGS, PTCHD1, NDUFA1, MED17, MAB21L1, FOXP4, ACTG1, TECPR2, AIPL1, PEX19, DKC1, LHX4, SRCAP, FTSJ1, RET, GABRB1, TMEM240, PEX13, RREB1, MED13L, NPAP1, COX8A, XRCC2, ESCO2,
TMEM126B, PACS2, MTO1, DCPS, SDHA, GP1BA, TRMT1, KLHL7, CERT1, TREX1, GMNN, SLC16A1, FAR1, NDUFB9, EEF1A2, ATPAF2, PIEZO2, GATAD2B, TRAPPC9, GATM, VPS13B, DLD, KAT6A, ALDH5A1, DEGS1,
SNIP1, AHI1, DVL3, FGFRL1, MICU1, C19orf12, FBXL4, PIK3CA, ZIC2, BRF1, ASPNAT, MKKS, SHROOM4, NDUFS4, PTRH2, KCNQ3, HS6ST2, TSHR, ACTB, LRAT, KCNA2, PDHX, SLC35A1, STAT3, LIPA,
KCNJ13, FRA16E, CCDC28B, UBE3A, COL6A3, FHIP2A, UTP23, SLC35A3, CCDC47, SIK3, ATP6V1E1, VPS37A, ADSL, SUCLA2, GTF2H5, TAF1, KDM6B, HDAC4, WDR73, VPS33A, TTC8, LIG4, NAGS, ZNF41, SLC5A6,
SPINK5, NTRK1, HNF1B, PDX1, PMPCA, HTT, ITGA2B, DHPS, SYNGAP1, TFAP2B, CLP1, TSC2, CPLX1, LHX1, UMPS, ORC4, ALG9, BBS1, CEP135, FOXG1, FANCG, PROP1, OSTM1, MORC2, TRIP4,
TUBGCP4, NHLRC2, ASXL3, SYNJ1, UNC80, EIF4A3, PIGT, POLR3B, HNRNPK, SOX5, MKS1, POMGNT1, TUBB2B, ROGDI, BMP4, GRID2, LYRM7, COG4, GOT2, RARS1, PARS2, TBR1, ORC1, PEX3, CHMP1A,
TOE1, NIN, ACOX1, TAF13, CPAP, COG1, ZNF335, GPT2, HSD17B4, EED, GTPBP3, COX4I2, MMAB, HUWE1, KNL1, NDUFA12, INVS, DHCR24, ALDH18A1, AAR2, USP9X, NGLY1, FBXO11, BRSK2, ACO2,
RPS6KA3, DICER1, PWRN1, KATNIP, NDUFS2, PCCB, FCSK, SCN1B, ZNF711, SC5D, USB1, TRIO, LZTR1, PSAP, NADK2, SUPT16H, SLC12A5, GLUD1, FBXL3, RAD51, OTUD6B, GTPBP2, PGM3, CDK20, RNF113A,
IFT38, ARID2, FLG, B4GALT1, OTC, FASTKD2, PUS7, NBAS, TWIST1, B9D1, CSDE1, FOXE3, GABRA2, MICOS13, PIK3C2A, TSEN54, CYB5R3, MLYCD, LAMP2, PGAP2, MPC1, TPI1, HSPD1, PPP2CA, ABAT,
NSDHL, GPHN, NFU1, PPP2R1A, POMT1, PIGO, CRADD, GFM2, DPM2, POMT2, SLC9A7, SKIC3, HIBCH, SLC6A8, KAT8, SYN3, PIGA, FANCC, ZNF292, SNRPN, FGFR2, SLC2A2, PUS3, KCNT2, QARS1,
ACOX2, FAT4, AP4S1, TP53RK, ADGRG1, LCA5, MID2, NCAPD3, KDM3B, PEX26, TRIP13, CELSR2, COLQ, GRIA4, NPHP4, AHDC1, NDUFV1, BCL11B, NDN, COG8, TUBB3, SOX4, LAMB2, SCO1, SERAC1,
SLX4, NUDT2, NPHP1, TRRAP, COMT, NDUFAF5, FANCD2, KCNQ1, P3H1, PTDSS1, TACO1, CTNNB1, ATCAY, COL25A1, PLOD3, PLAGL1, VAX1, SLC39A14, ARHGAP31, PLP1, AHCY, CASK, SUOX, CLIC2, IYD,
PARN, ARL13B, GBA1, MPV17, CDON, LINGO1, ZNF148, LEMD3, DPAGT1, GLI3, PACS1, DLAT, PTPN23, TBCE, PEX5, WDR81, KCNAB2, COX7B, SMARCD1, RPL10, DENND5A, TALDO1, MCCC2, SOBP, SDHC,
TELO2, BCL11A, SMC1A, LRP2, PQBP1, NUP214, PGAP3, SCYL1, PAX8, COX15, GLS, SH2B1, SLC3A1, ZC4H2, CSPP1, FOXRED1, DPYD, SCN2A, NSD1, NF1, NKX6-2, IFIH1, TBX1, MRPS2, LRRC32,
RELN, NUBPL, DDX6, PRMT7, H3-3A, TULP1, DHX30, LTBP4, TMEM47, PHF6, WASHC4, SCO2, COX14, CEP97, FREM2, EIF2S3, HACE1, PNPO, NDUFB3, TMEM216, SEMA3E, IQCB1, IFT140, TUBB4A, TMCO1,
DCC, PNPT1, MEIS2, SMARCB1, MGP, MTR, CYFIP2, FMN2, MTSS2, LAS1L, BPTF, NELFA, BRCA1, NEXMIF, DDHD2, STUB1, SHANK3, ALG6, SUZ12, NDUFS8, MCPH1, ST7, ADK, KAT14, AP5Z1,
ROR2, KIF1A, SPTBN4, SLC12A1, SLC9A6, CNKSR2, RXYLT1, SAMHD1, TXN2, TSPAN7, SRP54, WDR26, TSC1, CAMK2G, SMARCE1, GLYCTK, MECR, EXOC6B, MVK, NDUFAF4, STIL, EIF2AK3, GJB2, TMEM138, KATNB1,
CREBBP, GNAO1, LMAN2L, FAM111A, TBCD, AIMP1, PCDH15, NAA10, CIB2, ALMS1, D2HGDH, TBL1XR1, MPLKIP, KDM2B, NDUFA13, COPB2, ITCH, SETD2, SATB2, BLTP1, WFS1, ELOVL4, KAT6B, INSR, SLC6A19,
CCDC174, HYMAI, ECHS1, NMNAT1, STIM1, DCHS1, ACADM, FLI1, PROC, GTF2E2, PIGV, TWNK, PCLO, PDE6D, TAF6, EML1, KIF1C, PAK3, GCK, MDH2, ORC6, CPLANE1, PPP2R5D, NTRK2, SDCCAG8,
PTEN, ASH1L, ALG12, KIDINS220, HRAS, BRPF1, CCNK, AP1S2, HCN1, ERCC2, METTL23, RDH12, ADAMTSL2, FMR1, ACAT2, POGZ, ZNF462, ZMYND11, KCNJ11, EBF3, MAPK8IP3, TMEM70, MATN4, AUTS2, RAI1,
TTPA, TMEM237, NDUFAF2, WWOX, GAMT, POLR3H, NECAP1, ANKLE2, RAB11A, TUBA1A, NALCN, PLEKHG2, FARS2, CSNK2A1, RBM10, CTNNA2, MMUT, MAGT1, SNHG14, SNAP25, SIX3, PIGC, KMT2D, AAAS, ERMARD,
ATP5F1D, MAP2K2, SNORD116-1, DLG3, P4HTM, ALKBH8, MTHFS, MOGS, PIGN, EXT2, SMG9, PSPH, PDP1, ATP6V0A2, NDUFV2, LNPK, ATAD1, RORA, ALG3, B4GAT1, TMEM94, TCF20, KCNB1, POMGNT2, ATG5,
PET100, SET, PCDH19, LIAS, NACC1, NR2F1, CACNA2D2, AP1B1, ITPA, SUMF1, CLTC, PCNA, ABHD5, ITPR1, CEP290, GCDH, GRIN2B, DPH1, SLC25A46, WDR11, POU1F1, TCTN1, PSAT1, GABRD, MTRR,
APC2, QDPR, UGP2, SLC25A22, MKRN3-AS1, MAN2B1, SNX14, KMT2C, HELLS, BRAT1, SNORD115-1, RPIA, TRAK1, STRADA, TP53, KCNJ10, FBXW11, CHSY1, DVL1, MAG, ALG11, WIPI2, IKBKG, UBE2T, TINF2,
RNASEH2A, COL4A2, GMPPB, HMGB3, STT3B, CHD3, GCH1, RERE, ACTA1, PEX2, CAMK2A, RSRC1, MAGED2, GMPPA, PCDH12, FKTN, CSTB, PIGB, FGFR1, NFE2L2, EBP, MTHFR, DOCK3, CIT, FANCA,
RUSC2, VMA22, UQCC2, ST3GAL5, BBS2, MID1, HYLS1, EXOSC8, FANCM, CNNM2, ERCC1, BCORL1, PIGL, SPR, VPS53, NAGA, LINS1, TPP1, DNA2, GPAA1, PEX10, GM2A, NDST1, ZMIZ1, MRPL3,
SUFU, CBL, MAPK1, ERI1, FTO, MIPEP, LMNB2, CC2D1A, NPHP3-ACAD11, TMEM107, MCOLN1, RAC1, TBC1D24, SLC5A5, PTCH1, RBBP8, PYCR1, STT3A, CRKL, NDUFAF3, ADD3, SCN9A, GPR161, CACNA1E, MBTPS2,
CEP152, CAMTA1, ISCA2, IMPDH1, SLC25A12, TRIM8, TBCK, MACF1, DMBX1, MTFMT, GAD1, EP300, OXR1, KDM5C, DHFR, CDK13, FANCI, RPGRIP1L, CUL4B, RNU4ATAC, RAB11B, CDK10, EFL1, PEX14, PGAP1,
LMBRD1, CARS2, CUX2, SON, LAGE3, BRCA2, COL4A1, POLR1D, MT-TS1, AMPD2, TMEM67, MKRN3, SNORD118, TUBA3E, HERC1, B3GALNT2, LGI4, RNF13, VAC14, WARS2, DYNC1H1, B3GALT6, CUX1, USH1C, JAM3,
TSEN15, ZFP57, PTS, AQP2, ALG13, KMT5B, POLG, BUB1, ABCC6, SLC6A9, TRHR, COG6, TPO, CAMK2B, SLC25A1, CA8, CRX, OGDH, CHAF1B, AP4B1, INPP5K, P4HB, WRAP53, BMPER, RPS6KC1,
NOTCH3, ACADSB, CACNA1G, HESX1, NUP133, ERCC4, ABCB7, NCAPG2, IVD, LIPT2, ATP6V1A, GPC3, TUSC3, NDUFAF6, SCN8A, CHD7, NDUFS7, AIFM1, FUCA1, PPM1D, CCND2, PEX1, CTC1, HNRNPU, MYO5A,
INPP5E, HYCC1, IGF1R, BCR, AMMECR1, GCLC, CHAMP1, GRM7, NEDD4L, ARMC9, EXTL3, PCYT2, CDCA7, KIF5C, VPS11, SARS1, UBA5, TENM3, FH, KIAA0586, DDOST, FLCN, COQ9, STAG1, SMARCA2,
CWF19L1, WASHC5, RARS2, PLPBP, GALE, GNPTAB, HIKESHI, PAM16, NDUFS1, AARS1, ASPM, ST3GAL3, RHOBTB2, CACNA1B, FGF12, TGFB1, SKI, KLHL15, GDF6, DPF2, TECR, CEP120, MBOAT7, CDH11, KDM1A,
COLGALT1, ACSL4, TCTN2, NXN, SPART, SLC1A2, SRD5A3, IGF2, TAF2, CCDC22, PCK1, DUOXA2, KCNC3, IQSEC2, NDUFA9, RPL35A, LMNA, IREB2, NKAP, ETHE1, XRCC4, NPC1, POLA1, SEC23B, RDH11,
CDH2, PIGP, CDC42, NKX2-5, PAX6, RAB39B, SIX6, TPRKB, SLC45A1, EXOSC3, TRAPPC12, FLII, GDI1, BCOR, CHRNA7, PDE10A, ERCC3, CDK6, ASAH1, SYT1, SIM1, TBX2, RPE65, ELP2, USP27X,
POU3F3, KIFBP, NDUFA11, MCTP2, RUBCN, GFER, INTS1, H1-4, IL1RAPL1, AGO1, ZBTB11, ATXN7, KMT2E, HLCS, PLAA, EHMT1, NTNG2, KMT2A, ALG1, ARG1, FLNB, KIF22, LZTFL1, CEP104, SDHB,
FBXO31, RTEL1, BOLA3, TRPM3, USP45, SASS6, ARSL, SLC6A1, FIBP, DDX11, EZH2, CLCN4, CDK5RAP2, PRDX1, ARL3, MEFV, PLCB4, DDX3X, GPR88, MRAS, TMEM165, LMNB1, NDUFB10, SETD5, CLASP1,
ODC1, YY1, ZNF142, PHACTR1, PIEZO1, SOX10, SELENON, MYO5B, IDH2, TCOF1, NFIA, HK1, MARS2, ACTL6A, HCCS, UPB1, B3GLCT, TNIK, MMACHC, PCYT1A, SEC24C, CHD1, NBEA, KIF7, SIX1,
AP3B2, MPDU1, NDUFB11, MCCC1, KCNQ2, GYS2, HADHB, CIZ1, WDR19, FOXE1, ARV1, PCCA, DYRK1A, TCF12, FANCE, CRBN, GABRB3, CEP164, CHD2, SNX27, DNM1, COL3A1, YWHAG, PAH, SOX2,
PHIP, PIK3CD, MAST1, LHX3, PRKAR1A, MMADHC, YME1L1, SPECC1L, INS, GORAB, GJC2, MED23, NDUFS3, SPTBN2, EFTUD2, SLC6A17, RPS28, DNAJC21, MT-TN, HERC2, SLC35A2, PUF60, GALC, CYP27A1, DHDDS,
LETM1, AP4M1, UQCC3, HGSNAT, PHF21A, TGDS, APP, ARID1B, PEX11B, KDM6A, DDC, TRPS1, IARS2, DIAPH1, HNMT, MAPRE2, VPS33B, STS, OCLN, VIPAS39, SLC19A3, UBE3B, ARHGEF6, PEX6, MED12,
CLIP1, MFSD2A, SGSH, MRPS14, ALDH7A1, CTCF, TBC1D7, MAFB, H19, GATA6, HNRNPR, CIC, PGK1, DNM1L, ITGB3, SIK1, GNE, ZIC1, ACTL6B, FERRY3, MTRFR, KCNA1, NDUFAF1, ACADS, PREPL,
UFD1, NPC2, NEUROD2, TUBB, FAM149B1, ANKRD11, PLEC, GABRA5, GK, POLR3A, RFWD3, GLIS3, CEP41, KANSL1, ATRX, GNB5, NFASC, TRAPPC14, STEEP1, JMJD1C, GRIN2A, TARS2, ATAD3A, KIAA0753, ACY1,
LSS, ASCC1, EFNB1, NFIX, NKX2-1, BUB3, PEX12, ROBO1, EGF, COL6A1, SARDH, TWIST2, POLR1C, RAD51C, GRM1, IARS1, PEX16, MCM4, RAB3GAP2, AP2M1, MGAT2, PRUNE1, WNT5A, FGFR3, COASY,
PWAR1, SEPSECS, FANCL, CYP2U1, PPM1B, MNX1, IDUA, CA2, TMX2, SLC25A13, MT-ND3, BMP2, IFT54, COXFA4, LIPT1, SPG21, SLC12A6, ASXL2, ARVCF, SCN3A, IRF2BPL, KCNQ5, DNAJC12, NDUFB8, CACNA1A,
SCN1A, ATP7A, PAFAH1B1, CRB1, ZBTB24, DHTKD1, CRPPA, DAG1, USH1G, GPC4, SCN1A-AS1, MRPS34, LONP1, STX3, PIGG, PIGQ, TG, GP1BB, RAF1, FANCB, ASNS, COX6B1, GLRA1, TNFRSF11A, ASXL1,
VAMP2, MN1, CBS, SLC25A26, NLRP3, PCGF2, SOX11, SYT14, NSUN2, ALG2, HSD17B10, EZR, TUBG1, ATP1A1, OCRL, CDT1, PRSS12, ABCC8, EDC3, RFT1, PUM1, FIG4, UBTF, WDR62, CTDP1,
SLC17A5, TERC, AFG2A, WAC, RAD21, PDHA1, MSMO1, RSRC2, DNMT3B, NOP10, ARNT2, DMD, SDHD, CDKL5, NHP2, AMER1, BUB1B, RAB18, GABRG2, SLC6A3, TBC1D23, MFSD8, GTF3C3, NSD2, CNTNAP2,
ALX4, CDC6, SIN3A, PPP3CA, ARID1A, IQSEC1, LRP5, CHN1, CKAP2L, SETBP1, CD109, LBR, LARP7, PPT1, HADHA, PLK4, ASS1, KYNU, WHCR, TERT, NDUFA6, COX10, SLC25A20, TANGO2, LYST,
GNB1, FDFT1, ZFR, CNOT1, ATN1, VRK1, UQCRQ, TRAF7, TMEM231, DDR2, MEGF8, ZC3H14, SLC26A4, KIF5B, KCNK9, CACNA1D, TUBA8, RNF168, PAK1, DUOX2, SLC2A1, GEMIN4, RD3, MT-ATP6, TMEM87B,
MMAA, COA8, DYM, GRIK2, ERCC5, TAOK1, SMPD1, KCNJ1, PPP1CB, KDM5B, KCNMA1, STXBP1, MT-ND1, HPRT1, LRPPRC, GABRB2, COLEC11, RNASEH2B, ARL14EP, THOC6, IER3IP1, NIPBL, SAMD9, SLC35C1, COG2,
SIL1, FUT8, BORCS5, COX20, KLLN, SSR4, HIRA, MYT1L, NAA15, PROKR2, TMTC3, PTPN11, FRRS1L, SPATA7, CLPB, TET3, BCS1L, WDR37, SLC39A8, TKFC, AP1S1, SLC1A4, ZNF423, ZSWIM6, NDUFA10,
ARX, CPS1, ZBTB18, TRNT1, PMM2, AP4E1, ATP2B3, AUH, LTC4S, SURF1, KIF14, CHST14, NUP107, RMND1, MTOR, TRAPPC6B, ANK1, DIMT1, PALB2, ST7-AS2, C12orf57, GUCY2D, FRMPD4, FZD2, NUS1,
PIBF1, ACD, DIS3L2, SMAD4, NDUFA2, HEPHL1, KCNH1, TLK2, DEAF1, DYNC1I2, ASH2L, AFF3, NSF, SLC46A1, EARS2, TTI2, MAN1B1, SUCLG1, CTBP1, EYA1, TMEM92, FLNA, HDAC8, MYO7A, SNAP29,
SLC2A10, UPF3B, ADNP, MPP4, SLC18A2, PRODH, FKRP, RORB, TRAIP, HNRNPH2, DLL1, PRKD1, MECP2, FAM20C, RNASEH2C, PNKP, AGTR2, CRIPT, NFKB2, PIGW, ADAR, ZNHIT3, DOCK6, RLIM, GRIN2D,
TRIP12, NLRC4, CDK5, FRMD4A, TBC1D20, OFD1, CAD, CACNA1C, TRAPPC11, SMARCA4, TCTN3, VARS1, COG7, PDE4D, PRF1, PSMD12, MARS1, AKT3, XYLT1, HNF4A, NDUFS6, SYP, COQ7, STAG2, RALA,
PAX1, TRMT5, NFIB, SCAMP5, CCDC88A, SMARCC2, ARFGEF2, RPGRIP1, EXOSC9, NARS2, MAD2L2, EPG5, AVPR2, SLC13A5, SHH, KRAS, FBN1, OGT, GRIN1, TUBGCP6, FANCF, SBDS, BTD, CAMKMT, ASPA,
POLR2A, NEK1, ELAC2, GLI2, NT5C2, KIF2A, MT-ND2, FLVCR2, NCOR1, RAB3GAP1, CEP57, KPTN, ASL, SKIC2, TASP1, HCFC1, ATP1A3, SGPL1, BRIP1, SOX3, HMGA2, TUBB2A, PCNT, POU3F4, GRIA3,
CD96, C2CD3, PIGY, SOS1, ACSF3, AGTPBP1, PMPCB, HIVEP2, AFF4, CEP63, AKT1, NDE1, TRIT1, PLA2G6, RYR1, VLDLR, GNAI3, GATA4, TIMMDC1, EPRS1, KARS1, HECW2, KIF11, ZNF81, OPA1,
EDNRB, MED25, MAP2K1, CDC45, CORO1A, MAGEL2

Set: Developmental Delay
